Organism: Homo sapiens
Source: Harmonizome dataset Reactome Pathways 2024
Set type: pathway
Association: protein-pathway associations from curated pathways
Measurement: association by literature curation

Genes (115):
AGER ALPK1 APP ATF1 ATF2 BTK BTRC CASP8 CD14 CD36 CHUK CREB1 CUL1 DUSP3 DUSP4 DUSP6 DUSP7 ECSIT ELK1 FBXW11 FGA FGB FGG FOS HMGB1
IKBIP IKBKB IKBKG IRAK1 IRAK2 IRAK3 IRAK4 JUN LRRC14 LY96 MAP2K1 MAP2K3 MAP2K4 MAP2K6 MAP2K7 MAP3K1 MAP3K7 MAP3K8 MAPK1 MAPK10 MAPK11 MAPK14 MAPK3 MAPK7 MAPK8
MAPK9 MAPKAPK2 MAPKAPK3 MEF2A MEF2C MYD88 N4BP1 NFKB1 NFKB2 NFKBIA NFKBIB NKIRAS1 NKIRAS2 NLRC5 NLRX1 NOD1 NOD2 PELI1 PELI2 PELI3 PPP2CA PPP2CB PPP2R1A PPP2R1B PPP2R5D
RELA RIPK2 RPS27A RPS6KA1 RPS6KA2 RPS6KA3 RPS6KA5 S100A1 S100A12 S100A8 S100A9 S100B SAA1 SFTPA1 SFTPA2 SFTPD SIGIRR SKP1 SOCS1 TAB1 TAB2 TAB3 TIFA TIRAP TLR1
TLR2 TLR4 TLR6 TNIP2 TP53 TRAF2 TRAF6 UBA52 UBB UBC UBE2N UBE2V1 USP14 USP18 VRK3

Gene set: Toll Like Receptor 2 (TLR2) Cascade
Link: https://reactome.org/PathwayBrowser/#/R-HSA-181438
